Organism: Homo sapiens
Source: MSigDB 2026.2.Hs, GO biological process

Members (134):
DSCAM, DIP2B, ADNP, CAV3, AQP12A, NRP1, ABL1, RTN4, CXCL12, RPTOR, RUFY3, LAMTOR4, UCN, DNM2, TRPC5, MAG, TWF2, SLC26A5, MACF1, BDNF, PUM2, SEMA7A, FGF13, MSN, WNK3,
AQP4, SLC12A1, MAP3K13, KIAA0319, AQP1, ULK2, ANAPC2, CLNS1A, SEMA5A, TRIM46, SCTR, EPHA7, MTPN, RAB21, MTOR, GSK3B, CLASP2, CTTN, P2RX7, ARHGAP35, SEMA4D, PRR16, PTEN, PTPRS, OXSR1,
NHERF1, CLCN6, DEPTOR, TRPV4, EFNA5, GOLGA4, GNB3, LIMK1, VEGFA, MAP1B, GDI1, SEMA6D, CLCN3, RGMA, ULK1, SLIT1, WNK1, PAK1, APOE, SEMA3G, LRRC8E, KCNMA1, PLXNA3, CCDC51, DCC,
NRCAM, OLFM1, BCL11A, SEMA6C, MAP3K7, EDN1, CDH1, RAP1GAP2, ADCY10, MAP2, SCT, PAFAH1B1, AQP11, ISLR2, NTN1, GPRC5B, SHANK3, CDH2, RNF6, DISC1, STK39, HSP90AA1, LAMTOR5, BMPR2, PLXNA4,
RHOA, CDKL5, SHTN1, RTN4R, SPP1, ZFYVE27, LRRC8A, VIM, SEMA3A, ARHGAP4, MEGF8, PRKD1, SMURF1, PLEK, AKT1S1, RARG, AQP12B, MAPT, JUP, CDKL3, SLC12A4, POU4F2, ARHGAP5, L1CAM, TRPV2,
MT3, ABCB8, SIN3A, SLC12A2, ANO6, CLN3, ISLR, SLC12A6, AMOT

Gene list: GOBP_REGULATION_OF_CELL_SIZE
regulation of cell size
Exact source: GO:0008361
